Organism: Rattus norvegicus
Source: Rat Genome Database disease ontology annotations
Evidence codes: ISO sequence orthology

Genes annotated directly (1):
- Gon4l (gon-4 like): ISO from ClinVar; ISO from OMIM

Disease: Li-Takada-Miyake syndrome
An autosomal recessive intellectual developmental disorder characterized by prenatal-onset growth impairment, developmental delay, mild intellectual disability, speech impairment, progressive and disproportionate microcephaly or small head, facial asymmetry, congenital heart anomaly, and brain structure abnormalities that has material basis in homozygous mutation in the GON4L gene on chromosome 1q22.
Identifier: DOID:0070801
Synonyms: GON4L-related disorder; LTMS
Parent terms: is a autosomal recessive intellectual developmental disorder; is a microcephaly; is a congenital heart disease; is a language disorder
